Organism: Mus musculus
Source: miEAA, GO Annotations indirect mature

microRNAs (3):
mmu-miR-15a-5p, mmu-miR-136-5p, mmu-miR-181a-5p

microRNA set: pronephric nephron tubule morphogenesis (GO:0039008)
